Organism: Homo sapiens
Source: Harmonizome dataset GeneSigDB Published Gene Signatures
Set type: PubMedID
Association: gene-PubMedID associations by PubMedID of publication reporting gene signature
Measurement: association by data aggregation

Genes (28):
AIF1L, AKT2, ATP2A1, AURKA, BIRC5, BRD4, CALM1, CCNB1, CDK3, CSNK2A1, EHMT2, ERCC5, GATD3, HLCS, HMMR, NDST2, ORC4, PCDH17, RBM12, RNASE1, RNF26, SUMO3, TMED9, TNS3, TRIT1,
TSNAX, TUBB, UNG

Gene set: 11906190-Table1b-1
Study: PMID:11906190
Link: http://genesigdb.org/genesigdb/signaturedetail.jsp?signatureId=11906190-Table1b-1
